Set: outer CP in primary visual cortex
Species: Homo sapiens
Database: Harmonizome dataset Allen Brain Atlas Prenatal Human Brain Tissue Gene Expression Profiles
Set type: tissue
Association: gene-tissue associations by differential expression of gene across tissues
Measurement: gene expression by microarray

High expression (1641):
CABP5 MASP2 ALS2 GHRLOS LOC100132319 LOC100128816 ADRB3 SMR3A CCDC166 HEATR1 PLEKHG6 ZNF33B MIDEAS SLC25A53 ZNF274 CLCF1 AGAP4 INO80 TJP3 SERINC5 ALKBH2 SLC22A14 SLC29A4 MOSPD1 COX15
NR1D1 ATP2B2 C7orf25 ZNF154 TBC1D26 WFDC10A LOC646938 SLC22A12 AQP10 RMI1 C20orf181 TNF PTPN2 FAM13A-AS1 NCK2 RAB5B KCNG3 SLC9A2 NDST2 ARMCX1 TRPV5 FAM50B MUCL1 PAN3 SIRT4
ZNF416 GGA3 NFYA KRTAP6-2 MCEMP1 HYAL1 PAX1 TBCEL CIART DLK2 KIF18B POLR1B KIAA1586 NOCT DYRK1A PRR23B EXOSC6 TUBB2B USP7 TANC2 IER5 PCDHGA3 UQCC4 LIMCH1 MYH8
CSKMT DNAL4 C11orf21 DPH2 NMRK2 YIF1B GAS2L1P2 ADAM2 OR8I2 ZNF408 ZNF793 OR8J3 COPS7B HARBI1 KLHL28 SLC45A2 PDILT SETD1B MTHFSD PATL1 ZNF529 ZNF134 SCD5 PIK3C2B ZNF692
CASS4 MTDH SNHG7 SERPINA4 SLURP1 LCLAT1 YJU2B PRR22 IPO13 SYS1 ZNF250 SUN1 STRADA PLA2G4D SPNS1 ATXN7L1 OR1S2 YIPF2 TRIQK ZNF814 ZNF616 RMND5A KLK3 ABCA7 KRT74
EXOSC5 TTC9C KRTAP13-4 CYP2D7 BAHCC1 DPPA5 TREH PCDHB18P ZNF778 OR4A47 LOC728739 FOXE3 FCRL2 LENG9 ACVR1B ANKRD44 INTS9 ASXL3 NOC2L ZNF473 SCO1 PLEKHG2 ZNF587 WNT1 KRTAP12-2
FLJ38379 RRM2B AFAP1 OPN5 CANT1 MAML3 ZNF585A MGAT1 JMJD1C OR2D2 MRPL30 TOMM22 MSL2 SPEM2 PPP3CA-DT MARCHF4 SRF RPL13AP20 STX6 ZBTB11 AP2A1 CELSR3 LRP1 ZFP82 C10orf71
KLK2 FIMP1 GPAT2 ZNF382 FLAD1 RXRB C2CD4A FAM193B OR4P4 ZNF142 XPR1 SOBP SIGIRR NPM3 PTDSS1 SPINK7 PVRIG SLC4A5 POGZ ALOX15 OR5B17 PGK2 NKAIN1 CACNG4 CA5BP1
AGO1 TMEM150C ZNF552 DPY19L3 CDC42SE1 HDHD3 LOC100132977 MYOD1 THG1L IL36R NAT9 CEP135 PPP1R15B OR1A1 RAD9A MIR205HG DFFB TNFSF14 SOFU1 B4GALT3 DNAJC14 KRTAP27-1 HOXA9 ISM2 MBD1
OR2G6 SLC2A9 IBA57 GORASP1 TMEM33 TMEM184A GDNF BPIFA3 SNX20 TIAM2 KRTAP21-1 STRN4 SEH1L POU5F2 IRF2BP1 ZNF500 ST7 KRTAP20-2 DYRK1B ZNF300 OPN4 MGC27345 RPLP2 OR51G2 DCST2
LOC100132644 MLXIP PIP5K1P1 ZBTB2 ALKBH7 OR7C2 FAM174C SRGAP3 KRTAP19-6 THBS1 LOC644794 LINC01556 TNPO2 ALG12 LINC01011 DEFB129 MIEF2 ZNF548 N4BP1 PGAP2 EIF1AD EIF2A SLC45A4 SP7 CYB561D2
ZFP41 ARTN CSF1 PUS7 LENG8 C20orf203 CCL14 PCBP1-AS1 SLAMF9 SSBP3 WDR3 UBE2DNL ZBTB12 LINC02880 TEKT4P2 LY6G6E YTHDF2 GRB7 TAS2R5 RS1 NPY4R PRR3 ZNF836 ABCC5 OR10A5
KRTAP5-7 GRHL2 SRGAP2C LOC100288315 PIERCE2 CACNA1S NADSYN1 LINC01278 LCE1F LTB4R2 RNF151 TNRC18 DIS3 LUZP4 INTS6 OTUD7A RNASE13 DDX46 SUPT20HL1 CXCL17 MAK16 LINC01191 IVL ANKRD2 ZNF514
RPLP0 S100A3 FOXD4L3 DIMT1 PTPRD SERPINB9P1 PDP2 MCPH1 ZNF79 KLHL33 ZNF33A EFR3B DDX21 HIGD1C ATF6B ZNF532 CHPF2 MLX IFNA4 GHSR STAG3L2 KLF1 KCNK12 FSAF1 CLN3
USP49 KYAT1 NFRKB HTR6 SPDYC IL22RA2 POGLUT1 RPS16 DYNAP POM121L1P ARIH1 MYBPH VASH2 TTLL12 GHRHR CYP2U1 MYL2 CASZ1 XRRA1 ERCC6L2-AS1 KRTCAP3 LRRC3C KIR2DS4 ZKSCAN7 OR6W1P
ADRB1 ZNF586 PAK4 C6orf47 VN1R1 SLC24A5 MAB21L4 GNRH2 BLMH KCNT1 SNAPC2 ZSCAN2 ENTPD5 ZNF460 ACTRT1 ZRANB1 GPR12 ZSWIM9 QSOX2 KRTAP3-1 SSU72L6 ZNF584 TTC22 ESRP2 LINC00954
SLC39A9 EPB41 PRSS22 MAPRE2 PPRC1 LOC100128288 BAIAP2-DT OTOA TMEM80 LINC01061 RDH5 PNPLA7 BSPH1 AKAP17A EIF3D GNAO1-AS1 TRGV5 KRT6C PATE3 TRIM32 WT1-AS GZF1 ZNF781 HMHB1 SLC26A9
SFT2D3 CHST4 CNTFR-AS1 LYPLA2 KRTAP10-1 CSN1S2AP RPL27 GPR119 HHLA2 ADGRG3 PCDHGC4 LRG1 LOC440570 PTCRA SSR2 NDRG3 OR4D5 KIF13B XKRY MRPS27 VENTX MYO5BP2 OR52N5 PAPOLG ABL2
OR52W1 NOPCHAP1 SSX2IP TNFRSF6B PSPN PPP6R1 LAX1 OR52E2 ATG4A WDR89 NUP62 GABRQ MTHFD1L CDK3 SLC4A11 TMEM179 RNF113B OR4A15 SBK2 KCNA2 MED26 ERCC8 PPP1R15A SSC5D PRRC1
GDF7 CEP170 ABCA11P KLF8 KLHL26 CCDC71 CHST10 CABP4 KRTAP4-11 TMEM87B PINX1 ADORA2A-AS1 OR8K5 PCGF2 PDE6G ADA2 MEP1A RSPH6A DNAJB7 LCE3A MYPN LY6D LLGL2 LOC100129434 ZNF251
YRDC ZNF221 DAP3 NKX6-3 PPP1R10 KHDC1L LOC442517 NAA30 ZFPM1 RCBTB1 DPH5 DNAJC18 MYO5B SEMA7A CTRC GJA10 SCGB2A2 PIGC UCP3 MMP13 PHETA1 ZNF551 RAX2 PLA2G2D LOC729222
SLC23A3 ADPRM MYBPC3 SFN PASK ZNF324 ZNF585B RAB41 TIMM8A PROP1 UBR4 LOC90834 WNT9A COG5 TMEM198 NOX1 ECH1 CLCN7 TLX1NB CAPN14 ZCCHC7 L1CAM LOC729887 BMS1P2 SLC35A2
GFOD1 PDCD2 MED13 KISS1 LINC00334 TMEM105 ZNF565 CNNM1 KRTAP10-6 SLC29A4P1 MUC2 RASL10A AACS WBP2 ZNF132 ANKAR GBGT1 RPL23AP64 KIF26A EI24 EIF2S2 ICOS TRIM40 GDPD4 TAF5L
DRC5 PLA2G6 RPSA PCSK7 SLC39A5 TSHZ3 EIF5A CFHR1 XRCC3 LOC653602 STIM2 GUCA2A MAN1B1 AQP3 IL6 SNAI1 MYLK3 OR2AG2 KLF11 CLNK ANKLE2 GPR19 KLRD1 CLSPN ZNF777
LOC253842 KANSL1 ARRB2 COL27A1 CACNG7 PARG SULT1A3 KBTBD11 DHX37 RIPK3 LOC100287590 ICA1L DGAT1 GK2 HOXA6 BCL11A PLA2G15 SAYSD1 PAGE1 MIRLET7BHG TXNIP GML TMEM60 C17orf107 NLE1
ANXA9 ZNF485 ZNF663P OR10A6 AKR7A2P1 AFM ZNF628 TBC1D3P5 KLHL29 RRP15 KIAA1328 ZNF436 AKT3 PSG11 CDK15 RBPJL DYNC2I1 SCAP INF2 PAK5 DUSP7 PHACTR1 CSN3 BEND3P3 FOXJ2
AGPAT4-IT1 TEF CEP85 TUBGCP6 KRTAP10-2 EVX1 FLJ40712 TRIB1 ZNF174 SULT1C3 ZFP64 SPACA1 ZNF354A TMEM143 ECHDC3 ZNHIT2 DOK3 WFDC8 OMP ZSCAN31 SLC10A3 LOC100289143 FAM131B CDC40 POLR3A
MDP1 LINC01551 LOC100129104 DNASE1L2 FOXJ3 C22orf46P ZFP57 LOC440180 NFIL3 SPOCD1 PAEP BCL2L13 COL14A1 LINC00545 GIP NANOG PARL GJB3 TMC3 LHFPL7 PCNX3 POLG2 UPK3B MTA1 LOC731157
UIMC1 C1orf185 MAGEC2 TMEM72 TTC36 TARBP2 ZNF248 TRABD CLCN1 CCL24 LALBA HDHD5 GABRB3 TRPV3 FKBP6 KDM2A SPHK2 CACFD1 CDH24 TAAR8 OBSCN FMN1 MYCNOS RIPOR1 C10orf95
P3H3 KIR3DL3 RASSF2 LRRC27 FASTKD3 NOB1 TMEM81 NR4A3 ZNF414 TTC17 INHA UTF1 RNF207 MRPL42P5 PCDHB17P SPANXN4 TTF1 CSNK1A1 GABPB1-IT1 ZBTB48 ABHD13 CAGE1 UNC79 JAGN1 IRGC
AFDN KRTAP4-12 DOT1L SLITRK5 ODF2L NOXRED1 ACSM3 CALML6 ILF2 NR2C2AP USH1G ZFP14 SLC25A51 REP15 VWA7 UBQLN1 ZNF418 CCDC185 PNO1 SMIM1 SPTBN2 MYO1D TSHB OR10V1 DBP
SRGAP2 ABHD18 IL5 GNL3L LINC00999 WDR12 CDC50B LOC100289290 KDM5C ZNF682 ZNF677 ATF4 B3GALT1 DEFB107B RPP38 FGF22 CTAG2 SIGLEC1 LMX1A GEMIN8 LRCH4 OR6M1 SLC37A3 NRIP2 SLC12A3
BCORL1 MRPS11 RPL19 TRIM60 OR10K1 PNPLA8 RNPS1 TMEM214 GOLGA3 SNORA70 SNX29P2 VIPR1 AMOT AADACL3 TEX10 CIMAP1A ATG13 PAX5 HCG26 ZNF239 PRSS57 FBXO6 RUNX1T1 PPP1R21 PPM1F
RND1 KIRREL3-AS3 FOXI2 TREML2 OR2B11 OLMALINC OR3A1 TSSK2 ADRA2B CPSF4L TMEM138 FTSJ1 CSGALNACT2 GLYATL1P2 INHBE TRIM72 TMEM135 CABP2 OXSM ZFR2 OR5H1 DCAF10 TARM1 ACTL9 IFNA16
OR11H12 SNHG12 OR11H6 LETMD1 MTF1 HTT SLC35G5 LOC100131482 IZUMO1R STAT2 SNHG1 CCL15 MED17 CEL OR2T34 LOC643085 PTK2 EIF3H HSDL2-AS1 EIF2S3 LOC100286895 SERPINA10 ZNF785 THAP1 NAT2
VWCE PRAMEF12 BTNL8 HMX3 COX4I2 GABPB1-AS1 INTS2 MFSD6L KRTAP1-4 SCNN1D VIPAS39 WWP2 ERCC6 AGAP9 NKX2-8 ZNF337 SLC13A2 TMEM177 RBM45 DCLK2 SWT1 CTAGE1 TECTA KRT32 YDJC
EBI3 ACP4 KLK12 DCAF1 IKBKG SUN5 LINC02908 JAG2 MFN1 ZBTB18 IRF2BPL SGTA CACNA1A JADE1 B3GNT6 CIB3 TSPO2 FAM47C NUP88 ZNF581 SLC10A7 GAS2L1 RRP9 PFKM OR10G2
IP6K3 ABCA10 FAM177B ZNF550 ZBTB39 PRICKLE4 AKAP4 RPL9 RSKR LCE6A SIRPD KIAA2013 TKFC PCDHB19P FAAP24 KRTAP17-1 PUS3 RIN3 SRFBP1 SRPRB WDR7 THNSL1 SIGLEC6 PYHIN1 DNAJC28
PRR15L PITX3 CBFA2T3 NFIX HAGLR TMPPE PKD2L1 BLID TSEN54 MAP2K5 CAPN10 YTHDF1 GLYCTK TMEM69 LOC100133920 ELP3 SLC6A6 KMT2B DYNLL2 RPL3L EEF1AKMT1 ZNF347 RPS9 ZNF138 TP53INP2
NKAPD1 MUC5AC NFYC HAP1 CSNK1A1L RMND1 NHEJ1 HM13 MAP10 C14orf93 LOC339352 PKD1L2 OVOL3 EML1 FREM3 RPUSD4 LOC220729 ZNF546 POLR1D EIF2B3 SNHG8 AMELY FLJ36848 H2AC25 SIK1
PANX3 AGAP2-AS1 COL9A3 C1orf159 RBMX2 PCDHGA9 FOXG1 SNHG15 CTRL SCML2 KANK2 BAX DUSP29 NUTM2E RSAD1 RPL23AP32 CSH2 SLC5A11 GPR15 ZNF767P PTPN7 OR51B5 RTN4RL1 CLDN2 DKFZP434A062
LGALS12 SLC35F6 DNAH17 MYO9A GLYAT RUFY4 PCDHB1 PDP1 TDRKH TSKU RBMXL1 DND1P2 TSPAN10 TCL6 MYCN SPRED3 OSTN NAPRT KIAA0513 MYLIP BBS5 USP6NL TRAF6 LIG3 UCN2
ZBTB9 OR2S2 LINC00921 C19orf67 NCR1 KRTAP4-1 ZNF121 MEF2D ZNF211 MSMB TTTY21 FBXO46 SLC5A1 XPO5 GRHL1 TNR PAM16 CYP2W1 WFS1 ZNF791 C2CD3 FRMD3 OR8H1 SEZ6 ZNF571
ZNF362 DDX55 NFKBID TAX1BP3 EEF1A1 ITSN1 ABHD10 MEGF9 SLC44A1 PRSS53 DAZAP1 STH FAM124A INSL4 PTP4A2 ZNF10 KCNA6 OR13F1 STK4 NHERF2 USP9Y ADPRHL1 USPL1 PRAMEF1 HSPB6
KRT35 NRL SOX18 DAXX LOH12CR2 LRCH1 ANKRD37 KBTBD13 LIAS FHIP1A AMMECR1L ZNF606 DTX2 DUS1L SPMIP3 PDE4C IGF2-AS PHC3 P2RY4 PRSS8 HOXD13 CCNQP1 ZC3HC1 MBLAC2 LOC642131
TLCD5 ERCC3 PRRC2B SAG KRT71 KIF16B TMEM95 PDPR SCAF4 BAZ2A LOC441124 NPR2 IFT140 LINC00205 AP5B1 FBXW11 LOC284009 BICDL1 NCOA5 RPL7L1 DNAJC30 TOMM20 RPL10 PCDHB8 DYDC1
GIPR LOC90784 BACH2 PSMD13 ETV3 RFX1 KRTAP19-5 ZNF26 CLDN16 WDR77 SYPL2 CCT3 FLJ42627 OR1N1 ZNF317 TOP1P1 LOC729173 LINS1 UBE2O MAS1L C4orf50 PCDHB9 RPL24 SLMAP PDE7A
PADI2 FAM90A1 LY6G6C BICRA BCL2L15 DCUN1D3 C8A SLC5A10 LINC00938 KLK6 GAA PUS10 HPS4 KRTAP9-4 KRTAP12-3 EWSR1 ERI2 MAFG-AS1 PPP6C MMP16 ZNF440 CELA2B REL NCR3 BRINP1
SMG8 PYM1 GJA5 SGPP1 DHX33 IVNS1ABP NOP2 DEFB115 SLC6A3 KRT78 SERPINA11 LRRC37A6P SLC9A5 OR8D2 PHC1 WDR87 SERBP1 NANP SIGMAR1 RPS15A EDEM3 SYN1 HNF1A-AS1 RPS6KL1 TRIM62
TMED3 LOC646976 DENR TSSK6 MRPL43 EIF4EBP1 BAAT LATS1 FCHSD2 SLC41A3 PELI1 IGFN1 OR52L1 HABP2 CEACAM19 ZNF501 MOGAT1 ST3GAL2 MRTFA CYP1A2 EIF3A NAP1L4 MAZ TMEM150B BCL7A
KLHL15 BRPF1 MARVELD3 TRAPPC8 ZNF137P TMEM245 UGT2B17 SCGB2B2 AFF3 TAS2R20 EXOC4 ZSWIM5 RBP2 LYPD4 CELA1 ZNF155 NAGPA MPC2 MUSK RHOB TRIM46 RSBN1L MGC15885 ALOX12B MMS19
PTPRCAP A1BG METTL17 CBX7 ARID3B PIWIL3 PODN BSND RGS21 CD1B OR2T27 MRPL45 NCBP2AS2 MDS2 KLK9 PROX2 CPTP RANBP6 JMJD7-PLA2G4B ZC3H8 PDCL3P4 SCUBE1 SUMO4 A2ML1 CELA2A
MRPS23 CNFN TMEM278 OR1L3 TGM6 PTPN23 HDGFL1 AANAT UTP14C MAGEA1 GRHL3 PIK3R5 AXDND1 LINC00543 MTFP1 SH3BP1 P2RX3 ECT2L MIOX LOC441528 NYX ANKRD33 TRA2A GRIA3 ABCA2
KRTAP2-1 CORO7 AMER1 NKRF NUDT19 SF3A1 DCAF15 FAM187B CASP16P REEP6 ZNF18 DOCK9 ZNF99 ASXL1 MAP2K6 GALNS FSCN2 PCIF1 RPS25 GALR3 IGSF3 HELQ IFNL2 PLBD2 MIR646HG
IGSF9B NRAS IL34 B4GALNT2 THADA APOA5 TAS2R1 LINC00301 FBXO47 CYP2B6 PANK1 RNASE7 ZNF558 GDF3 RNGTT SETDB1 GSTCD SEMA3F KCNK16 KATNB1 LINC02145 AKAP9 ANKRD27 XRCC5 ZC3HAV1L
NOA1 RBM19 LOC340085 ZNF467 PUS1 KREMEN2 JPH4 RHBDL1 PRDM6 FLJ20518 SMCR8 KLRK1 LINC00602 ZNF140 MINK1 TSPAN18 FEM1C TSPAN14 RNPEPL1 DUOX2 FPR2 CFAP184 KLF17 LCMT2 HMBS
TLR9 KCNJ14 SRSF3 TBC1D10C LGALS8 WASHC5 DUX4L15 APOL5 DCAF4 PRPH2 INTS10 RUNX3 CATSPERD RBMY1A3P RAB38 ANO7 NOBOX LPIN3 KRTAP9-8 ZNF583 SPRR2C HCN3 HNRNPL FGF8 ZNF530
LDHAL6A SEBOX TREML1 TPRN RPL13P5 CXCR5 TEX55 LOC100132005 LINC01002 MRGPRX4 RNF44 SHISA7 CNKSR1 GZMK ZNF30 POLH FUT2 CYP4A11 INTS12 RBM3 MAL TUT1 PPP3R1 FBXO24 ZNF135
KRTAP5-11 ASB10 MED7 CTAGE6 CAMKK2 ICOSLG SLC35G4 NAB2 CYP4B1 ZFPM2 OR7A17 SPAST ZNF557 MYRF-AS1 ANGPT4 PABPC1P2 KCNH7 KIAA0087 ZNF524 RHOQP3 TADA2B LCE1E MRPL46 SPATA31D3 MRPL52
PCDHB14 POLM CPSF2 MRPL48 LOC171391 GPR176 FFAR4 POLRMT LOC643630 DMAC1 SBNO2 LCN6 SPMIP10 DEFB123 NEU2 TARS2 TXNDC11 DNAJC5 FOXD1 POMK FAM220A POGK SFPQ PCDHB13 LINC00294
ARHGAP27 CC2D1B RPS6KB2 SHOX MOGAT3 GNAO1 ZDHHC8 KRTAP10-7 MORC2-AS1 FBN3 DTX1 SEC31A MSGN1 UBE2G2 SF3A3 TGM7 ITK OR4C11 LOC646999 SNRNP40 HDAC5 EVPL POP1 WDR20 HNRNPH2
COL10A1 MTR NEU3 MIR9-2HG TMEM209 FLJ23867 OR9Q2 PRR13P3 AUTS2 CARMIL3 NSMAF TMEM185B SPATA32 SLC38A9 FCHSD1 SPATA25 DDX18 BSDC1 MAP2K7 TP53RK FAM157A CIC ADGRF3 MRPL49 EME2
TP53TG3 LHB RPL36A ACTN3 KRTAP20-1 ZNF202 ACR MAN1B1-DT MRGPRF ZNF335 SORBS3 EFNA5 ARHGAP32 LOC100127886 KLHL32 PALM CCDC171 USP43 HIF1A CLUHP3 POLR3K DISP2 LINC00852 LILRA6 STAG3L1
LMO7 TNFSF9 ZNF436-AS1 TRPM5 ZNF789 MTCL2 TMEM151A ST3GAL1 TNK1 ISG20L2 POMGNT2 SERTAD2 ZDHHC18 LOC401357 SPPL2B PI3 MSLN KLK14 SYCN CPA6 MGC16142 CCR9 CD101 PRCD SIMC1
HMX2 BMI1 FMNL2 ZNF699 C16orf90 CUTALP TLE3 ZNF702P CD3E WDR97 FAT3 SBNO1 MPP4 ZNF879 DKFZP434F142 CCDC146 OR13J1 PRR15 SLC25A2 PLLP RPUSD1 ZNF446 NOP16 OR2AG1 MTERF4
FBXO10 GID8 JOSD1 APBA3 MAP3K12 SEPTIN14 SLC25A45 ROCK2 PARD6G RFLNA ACBD6 TTLL5 SSBP2 KRTAP23-1 RSPH14 RPL7
